Relations of Homo sapiens MIR221 in curated interaction databases, through Pathway Commons

MIR221 interacts with ADARB1 (BioGRID) [PMID 28431233]; AGO2 (BioGRID) [PMID 21562054]; AIMP2 (BioGRID) [PMID 28431233]; APEX1 (BioGRID) [PMID 28986522]; APOBEC3B (BioGRID) [PMID 28431233]; AQR (BioGRID) [PMID 28431233]; ATF1 (BioGRID) [PMID 28431233]; C1QBP (BioGRID) [PMID 28431233]; CELF1 (BioGRID) [PMID 28431233]; CPSF1 (BioGRID) [PMID 28431233]; DARS1 (BioGRID) [PMID 28431233]; DDX1 (BioGRID) [PMID 28431233]; DDX21 (BioGRID) [PMID 28431233]; DDX3X (BioGRID) [PMID 28431233]; DHX36 (BioGRID) [PMID 28431233]; EIF2AK2 (BioGRID) [PMID 28431233]; EPRS1 (BioGRID) [PMID 28431233]; ERAL1 (BioGRID) [PMID 28431233]; FAM98A (BioGRID) [PMID 28431233]; FIP1L1 (BioGRID) [PMID 28431233]; FUS (BioGRID) [PMID 28431233]; G3BP2 (BioGRID) [PMID 28431233]; HNRNPA0 (BioGRID) [PMID 28431233]; HNRNPA1 (BioGRID) [PMID 28431233]; HNRNPA2B1 (BioGRID) [PMID 28431233].
MIR221 interacts with HNRNPA3 (BioGRID) [PMID 28431233]; HNRNPF (BioGRID) [PMID 28431233]; HNRNPH1 (BioGRID) [PMID 28431233]; HNRNPH2 (BioGRID) [PMID 28431233]; HNRNPH3 (BioGRID) [PMID 28431233]; HNRNPK (BioGRID) [PMID 28431233]; HNRNPL (BioGRID) [PMID 28431233]; HNRNPM (BioGRID) [PMID 28431233]; HNRNPR (BioGRID) [PMID 28431233]; IARS1 (BioGRID) [PMID 28431233]; IGF2BP1 (BioGRID) [PMID 28431233]; IGF2BP2 (BioGRID) [PMID 28431233]; IGF2BP3 (BioGRID) [PMID 28431233]; KARS1 (BioGRID) [PMID 28431233]; KNOP1 (BioGRID) [PMID 28431233]; LARP7 (BioGRID) [PMID 28431233]; LARS1 (BioGRID) [PMID 28431233]; LIN28A (BioGRID) [PMID 28431233]; LIN28B (BioGRID) [PMID 28431233]; LRPPRC (BioGRID) [PMID 28431233]; MARS1 (BioGRID) [PMID 28431233]; MATR3 (BioGRID) [PMID 28431233]; MSI1 (BioGRID) [PMID 28431233]; MSI2 (BioGRID) [PMID 28431233]; MYEF2 (BioGRID) [PMID 28431233].
MIR221 interacts with NOL6 (BioGRID) [PMID 28431233]; NONO (BioGRID) [PMID 28431233]; NUDT21 (BioGRID) [PMID 28431233]; PDCD11 (BioGRID) [PMID 28431233]; PLOD1 (BioGRID) [PMID 28431233]; PRMT1 (BioGRID) [PMID 28431233]; PTBP1 (BioGRID) [PMID 28431233]; PTBP3 (BioGRID) [PMID 28431233]; PUF60 (BioGRID) [PMID 28431233]; PUM2 (BioGRID) [PMID 28431233]; PURA (BioGRID) [PMID 28431233]; QARS1 (BioGRID) [PMID 28431233]; RARS1 (BioGRID) [PMID 28431233]; RBFOX2 (BioGRID) [PMID 28431233]; RBM14 (BioGRID) [PMID 28431233]; RBM14-RBM4 (BioGRID) [PMID 28431233]; RBM4 (BioGRID) [PMID 28431233]; RTCB (BioGRID) [PMID 28431233]; SART3 (BioGRID) [PMID 28431233]; SF3A1 (BioGRID) [PMID 28431233]; SF3A3 (BioGRID) [PMID 28431233]; SF3B1 (BioGRID) [PMID 28431233]; SF3B2 (BioGRID) [PMID 28431233]; SF3B3 (BioGRID) [PMID 28431233]; SF3B4 (BioGRID) [PMID 28431233].
MIR221 interacts with SFPQ (BioGRID) [PMID 28431233]; SPOUT1 (BioGRID) [PMID 28431233]; STRBP (BioGRID) [PMID 28431233]; SUGP2 (BioGRID) [PMID 28431233]; SYNCRIP (BioGRID) [PMID 28431233]; TAF15 (BioGRID) [PMID 28431233]; TRA2A (BioGRID) [PMID 28431233]; TRA2B (BioGRID) [PMID 28431233]; TRIM25 (BioGRID) [PMID 28431233]; U2SURP (BioGRID) [PMID 28431233]; UPF1 (BioGRID) [PMID 28431233]; UTP20 (BioGRID) [PMID 28431233]; YBX1 (BioGRID) [PMID 28431233]; YBX2 (BioGRID) [PMID 28431233]; YBX3 (BioGRID) [PMID 28431233]; ZNF346 (BioGRID) [PMID 28431233].